Organism: Homo sapiens
Source: Enrichr library Rummagene kinases
Set type: gene sets mined from supplementary tables of open-access papers
Resource: https://rummagene.com/

Genes (22):
ACTB, CBL, CDC37, CRK, CSNK2A1, CSNK2A3, CTNNB1, GRB2, GSK3B, HNRNPM, MYH9, NPM1, NR3C1, PAN2, RELA, SMAD3, SMURF1, SRC, TUBB, UBC, UBE2I, UBL4A

Gene set: PMC6255815-41598 2018 35791 MOESM8 ESM.xlsx-工作表1-LRRK2 LRRK2
Study: PMC6255815
